Organism: Homo sapiens
Source: TFLink, small- and large-scale evidence (part 1 of 3)

Targets (8883):
DHCR7, RWDD4, BMP1, SYNGAP1, PPP2R3B, NF1, WDR70, SETD2, NAA35, SUPT16H, RPS12, SYNJ2BP-COX16, BICRAL, ZNF701, FANCC, COG4, TYW1, NECTIN2, DPM1, PSMB6, ZNF668, KDM8, FARP2, EXD1, SLC16A13,
CCP110, NHP2, POLD1, PSME1, ZNF407, CYREN, GIMAP8, METTL4, HHEX, PDLIM1, SAFB2, IQGAP2, IFT54, ADAT2, SLC5A6, ARID1A, FAM117A, WDR5, MPZL3, OAZ1, ENGASE, UBE3C, KLHL12, TWF1, CDC42BPG,
PELP1, STT3A, VMO1, TINCR, SMYD2, C18orf54, PLLP, CHLSN, CPSF4, NUMA1, ATP6AP2, WDR35, SETD3, TOMM7, KIF22, IQCK, MANBAL, CGRRF1, ERBIN, TLE3, NINL, GPLD1, ALDH7A1, SCLY, TRAPPC14,
KIF15, VPS52, EXOC7, APH1A, WFDC3, SLC10A7, ALG12, GABARAPL2, SGO2, NUP54, KANSL2, VEZF1, MADCAM1, SNX25, SMIM14, MEGF9, BRCA2, SMNDC1, ZNF503, VWA1, PPP1R37, IPO4, HECA, NECAP2, RPL3L,
ATXN10, DTNBP1, SF3B5, RAG1, GNL1, ARHGEF1, SH3BGR, STK11IP, CSNK2A2, DCLRE1B, TYW3, ZNF256, ZBTB48, PHC3, PPM1L, SMCHD1, EPB41, METTL13, WRAP73, KCTD11, OSBP2, RAB13, TNNC1, FAM43B, CKLF-CMTM1,
DEMA1, STARD3NL, BICDL1, NUDT9, DNAJC30, ELMOD2, PFN1, PEX3, HELZ2, FKBP2, PTPRG, RHOT1, RABGEF1, ATIC, NDUFS6, ADM, NET1, GNG5, DCUN1D5, WNK1, DBF4B, MED17, RRM1, PRR13, NYAP1,
TIMM8B, PPP5C, NIT1, SLC25A36, PXDC1, CYCS, CORO1A, PIK3CA, SLC16A10, SLC25A19, ZNF69, USF2, GOLT1A, ACBD6, TSPAN10, ELF1, FLVCR1, BANF1, SHPRH, GOLGA7, MCM4, CNTN2, SRSF1, TSPAN31, GRIK4,
MYOF, EHD2, ZBTB40, CNOT9, TJP1, MINK1, RAC1, AIDA, GRINA, MRTFB, MOCS3, CARHSP1, COX7B, DRC10, DCTPP1, PCMTD2, PLEKHA7, USP9X, FKBP15, ZCCHC24, BEND6, BZW2, ZBTB14, CFAP74, DGKA,
ARID4B, TEX10, ZNF335, DBT, DOK4, ZNF346, GAR1, MED14, PNKP, CHAF1A, OFD1, SNAPC5, FAT4, UBR4, CDK19, LRRD1, CFAP418, PLEKHF2, NR6A1, CTNS, ACD, CEP350, BATF2, DHX40, TM2D3,
EIF2S2, UQCRH, RSF1, CCL16, ZNF280C, STAM2, CAMTA2, GPANK1, USP53, NUDT15, RRAS, C9orf78, CEBPA, PCIF1, MEX3B, SEMA7A, RHPN1, CALR, PPP1R15B, SLC39A14, MTO1, BAHCC1, CCDC171, MLXIPL, CCDC15,
PTPN23, FUCA1, HTR7, RNF181, RAB42, EIF2B4, TMEM216, CYB5A, TAF2, COMMD4, ATF6, TP53INP2, NTMT1, POP1, MRE11, CAPG, FGA, CTNNBIP1, GRN, RMDN2, CROCC2, AP3D1, TRIP10, IMPA2, TXNIP,
TUT1, C12orf43, TRIP12, SLC25A40, SF3A2, HSPA9, PSMC5, KCNQ4, WDR1, APOLD1, HMBS, RC3H1, CATSPERE, SPEF1, HAX1, PRDX6, CAPRIN2, NDE1, PEX19, HMX2, ATP5MC2, GDF15, ILK, MORN2, HEMK1,
GRIFIN, PTK6, ATXN7L3, SIRAL1, REXO5, DYNC2LI1, RGL1, DYNC2H1, AKT2, EIF3D, FAM3A, ANKRD16, ZW10, EIF2AK3, LSM2, PSMD9, VPS37A, SLC5A3, ABCC2, DAGLA, PSMD5, TRAPPC13, PFKP, UBR7, PPP3CA,
PTPRA, GPI, IER5L, PPIL3, MCL1, ZFP36L2, MCRIP2, MRPL37, ZKSCAN5, MRPL28, ODR4, ATP6V0A1, HPS1, ELOF1, LRRC42, HGD, DLG4, OGT, ZIC2, NDRG1, CDKN2C, UBA2, C8orf82, PPIH, AGMAT,
RALY, PRDX5, RFT1, KAT7, EFCAB12, MANSC1, ZNF865, KCNG3, EMC4, ABHD14A, SAMD4B, OMA1, RPL10A, JOSD2, PPM1G, PRP4K, G6PC3, NR1D2, ZNF136, KATNBL1, BRWD1, MICU3, RRP7A, C5orf34, UXS1,
PSMD6, ZDHHC24, IPPK, TST, SRGAP3, CPT2, FBXW5, DHRS12, NOL9, PPP1R12C, CNN3, ADRA1D, TAGLN, PPTC7, ACACB, CCDC9, HPS4, CRY1, AAMDC, F2, MRPL39, LY6G5C, ST3GAL2, ZNF670-ZNF695, POLR2L,
TFPT, DDOST, NPM3, ISL2, ZNF556, KCNAB3, RPL35A, TECPR2, COQ8B, RRP9, H2AZ2, SLC33A2, POLDIP3, MRPS25, YLPM1, STK38, LIN28A, METAP1D, ZNF518A, NEK11, DNAI4, KPNA2, POLK, SEH1L, CHMP2B,
MXI1, PPP4R1, SFR1, TMEM175, GP1BB, WDR54, ATL2, FBXO25, STK10, ALKBH8, TRMT44, LRRC8D, ARMC10, NDUFS1, ZNF175, CTU2, KIF14, MRPS2, ADAMTSL5, HERC5, PFDN4, TMEM39A, GPR19, PDPK1, HBS1L,
GPKOW, GOLM2, RUNX1, IFT22, NDUFC1, POC1B-GALNT4, SMG7, SYCE3, HECTD1, NECTIN1, RPS15A, KCNK5, CDC123, SIPA1L1, SEPSECS, HYOU1, ARL5B, SFXN2, RILPL2, INPPL1, SNRNP40, ZNF548, PWP1, YY1, TNNT1,
ECI1, CFAP52, ATF6B, FTCD, PTGES2, GPALPP1, BTRC, FUS, C8orf76, ILRUN, ZDHHC5, ZNF862, SP4, LTV1, PTPMT1, ROGDI, TREX2, B3GALNT2, NMRAL1, ZNF189, ALDH16A1, ZNF384, GLO1, DUS3L, PAFAH1B1,
FRZB, SGTA, PSMF1, SCAF4, MRPS18B, ANGEL1, ANKUB1, THTPA, NOP9, OXCT1, RPL7, SEPTIN10, BRSK1, SAR1B, ANLN, SP5, CCND1, UBAC1, MPHOSPH10, LMO2, PLP2, RPL19, MALSU1, SKP2, CRNKL1,
MAU2, MTIF3, GOLGA4, NME1, PRNP, NUDT17, GIGYF2, TECPR1, CLCN6, ZNF410, ZNF574, EDC3, EEF1AKMT2, GAS2L1, TIPARP, SEC31A, MPV17L2, TPRN, TMEM185B, CCDC152, BBS12, LMF2, LRRC23, VANGL2, HSP90AB1,
ELL, AP2B1, ZNF217, DSN1, ANP32E, HPS6, TOR1B, FAN1, MRPL38, SRP72, PERCC1, TNFRSF10D, TEPSIN, FBXO7, MAP3K12, TMEM59, SESN2, RWDD1, THOC2, PSMA5, NECAB3, MINDY2, EIF4A3, PGBD1, CENPI,
RCAN3, ZNF860, MRPL21, FRS3, ENPP3, NKAPD1, LMBRD2, PIERCE1, IL17RE, TRNP1, GPR21, PIP5K1C, EPS8, ZNF585B, CITED2, USP38, CLIC4, PRPF39, ATOX1, MST1, S100A1, TSG101, SREK1IP1, SEPTIN9, FAAP24,
TAF9, ZDHHC3, RREB1, RNF123, DNMT3A, MPC1, CRAMP1, HOXC10, STAU2, TUBG1, LRRC37B, SLX4, MTRFR, ADGRF3, AGA, NASP, ABCA7, GFER, GLIS1, PRKAB1, CUL9, ABCG5, DZIP3, CAMSAP1, DEDD2,
RPL18A, RUSC1, CEP290, SEC24B, ZNF567, CD164, TRMT61B, ANKRD46, FAM24B, CHD1, PEX14, GPS2, NUDCD2, CNOT3, CFDP1, TM9SF4, FASTK, PA2G4, FAM228B, DCAF7, TUBGCP6, CNKSR3, COPS7B, ATP11A, FA2H,
MLLT1, U2AF1L4, ACTR1B, SENP5, SCN4B, GLTP, UBE2V1, HSPA5, HIP1, HIPK2, ZNF85, ZNF687, PACSIN2, NPC1, RPA1, PRPF8, IGFLR1, KBTBD3, NEDD1, AP2S1, NUP85, URB2, ZSCAN32, NUFIP2, FSD1L,
HMBOX1, SLC22A3, SH3GLB1, RANBP3, PRH1, ASCC3, DET1, SMARCC2, TNKS2, APBB3, ETV2, HADH, IFT25, MED4, ULBP1, USP54, GTF2E1, LYRM7, STOML2, RMC1, NFYA, CLCN3, KIF1B, AMN1, VTI1B,
ABHD4, SUZ12, NFATC3, CMC4, POLR2M, EIF1AY, PLK1, REPS1, SPEN, TRMT13, FBXW8, MRPL24, SOS2, TRAPPC8, FHOD3, RASSF4, LPIN2, SSNA1, PHF2, QSER1, ZNF207, LRP12, NDUFS5, FIS1, PPP2R1B,
ETV4, HSD11B1L, TXLNG, EEF1AKMT4-ECE2, LMLN, RHBDF1, SLU7, GRPEL2, CYB561A3, STX10, PDCD2L, MGST3, VMA22, EIPR1, TAFAZZIN, CCDC90B, C22orf46P, DDX51, HMGB2, TRMU, ARHGAP18, MTRF1L, TMBIM1, IFT74, CALM2,
INTS12, RNF216, ARHGAP40, VDAC3, SKA1, EP400P1, LRRC28, PATL2, LTBP4, RASSF7, SPSB3, UQCRQ, ANAPC11, SLC2A1, PER1, MRPS34, GON4L, MAN2A1, FBXW11, IQGAP3, VPS4B, MRPS22, SYCE2, BCL2L13, ZFYVE1,
TRAPPC10, DNAJB12, RAB4B, PLCG2, VDAC2, IRF2BP1, TMEM116, CYTH2, CEBPZOS, KDM4D, AMDHD2, ST13, CDC37L1, CCDC57, COPS5, FHIP2A, PIP4K2A, ZNF257, SPA17, CUL1, DENR, BRK1, FNIP1, TJP3, FBXO45,
CENPS, SF3A1, NAA50, FANK1, PDZD9, ZNF181, VPS50, USP22, M6PR, UBE2C, ENC1, MPV17L, SENP1, COX17, PDAP1, EIF5B, UGP2, ZNF527, ZNF431, ROM1, HYAL2, MTERF2, TESK2, NOP16, CCDC191,
KIF17, CST3, ALDH18A1, RBL1, TARS2, RPS27, DPAGT1, NFKBIB, VSIG10, UBE2L6, SLC29A3, SLC17A5, ARL4D, DYNLRB1, OST4, SEC24C, TRIM44, MLLT6, DHODH, OTOP2, KIF27, EHHADH, CABIN1, TMED5, EXOC6B,
TUBGCP4, RBBP9, RNF166, ZNF180, TMEM141, KLF7, ITPR2, H2BC21, KGD4, ZNF484, EP300, ZNF813, MTFP1, MKRN2, TADA1, MYL11, SON, PPP1R2, ADGRG3, TMEM126A, HSPA1B, VAMP7, NDUFC2, SEC23IP, MKKS,
FOXM1, ESS2, KBTBD6, AKR1A1, ATP6V0E1, TNRC18, KDM4A, WARS2, GLE1, ARL1, SCAMP3, SPATA20, FOXJ2, SH3GL3, TTC12, DENND4C, YIPF7, RCHY1, HDAC3, HNRNPA3, CHCHD3, CA14, PAIP1, WDR55, RABGGTB,
KTI12, TRIM16, PLCG1, LRRC75B, IFT70B, HNRNPC, ANAPC2, NADSYN1, CCDC127, MAST1, THEM6, IGF1R, ALS2, MADD, CACYBP, PPM1F, CAP1, DBF4, TSC22D4, COX5B, UBE2O, IL23A, KEAP1, ZSCAN2, IPO11,
CAB39L, MCRS1, NEMF, HSPB6, ATP6V1G1, ZNF584, RB1CC1, AGT, LETM2, HNRNPUL2-BSCL2, HDDC3, WTAP, POLQ, POFUT1, KDF1, PABPC1L, PRR14, MAP3K10, UCHL5, UBE2V2, NSMCE4A, BUD13, CLTA, ANKRD42, MAIP1,
UMPS, CETN3, TUBD1, SYNGR4, C1RL, NAPG, NDUFB1, GPRASP3, RTTN, RIC8B, SCAF1, ITGAV, FLAD1, PDCD11, MYO15B, SKP1, TSSK6, ACSL6, FHAD1, EFNA4, OXNAD1, HOXB9, DDX54, SNRPD1, MGST2,
ZC3H14, SUOX, PACS1, MGME1, PPFIBP2, DDX1, KIAA1958, TIMELESS, ZNF487, USP10, RPL35, CNIH2, NDUFAF5, STRN4, NELFB, TOP2A, SIRAL2, ZNF57, GPX3, KIF4A, GAN, ZNF66, LIN52, H2BC5, UQCC6,
CD68, PTPDC1, DAD1, HMGN3, FPGS, DIDO1, ACAT2, OAZ3, ZNF770, CHMP6, PLCH1, PJVK, TEC, RCOR1, AP1G2, SPTLC2, MEGF8, SELENBP1, CKS2, MRPL50, DGKZ, KAT2A, MRPL53, THBS1, ACOT7,
CSNK1A1, CDK5RAP2, FIMP1, PAQR4, XKR9, RAB11FIP1, ZNF74, HSF1, PELI1, RELA, SRRD, LIN7B, CNNM2, QPCTL, FLCN, PRAME, OSGEPL1, CNIH3, CYBA, YEATS4, CCNF, NCBP2, FCHSD2, MBD2, PDZD7,
PAICS, BLOC1S2, KATNB1, RAVER2, MRPL11, GNL2, GMPPB, ARL6IP5, GTF2I, EIF3K, ZBTB34, TM6SF1, DPM3, KPNA3, DFFB, STIM2, SAPCD2, TCF25, CAPN15, EFHC1, IKBIP, EVI5L, LHFPL5, PIKFYVE, SAP25,
PLK3, UBIAD1, ENTPD2, PXT1, ERI3, TENT4A, B3GAT3, COLGALT1, AFMID, ERMAP, YEATS2, TMEM231, MRRF, CALU, SLC39A8, PIGT, UROD, ARFGEF2, QSOX1, GNPTAB, MRPS5, KCTD5, RLF, PTPN6, POLH,
UCKL1, ST7, RFC4, ZNF451, CD74, VMA12, ZBED11, B9D2, H2BC9, DNAJC19, ZSCAN9, YWHAE, SGK3, SOCS2, RAVER1, GPR148, ELP2, MGRN1, MCM9, CUL3, NAPB, SERTAD3, PEG10, SRGAP1, HEATR6,
FAM76A, FGF22, DNPH1, RNF2, ALG9, KDM1A, SMAD6, NAXE, CDKL3, CEBPZ, TSTD2, PRR15, MESD, CSTF2, PPP2R5E, SPTSSA, C3orf86P, NISCH, CEP131, TMEM62, GSTZ1, CEP295, RAB8A, PPME1, PDSS1,
MLLT10, RCBTB1, STRN3, ZNF512B, SLC2A8, ALKAL2, METAP1, DSTN, POLA1, GANAB, NDUFAF7, NLRC4, PIK3R4, PRR35, MRPS30, CPSF6, FOXO6, GFI1B, NAB2, ZNF160, KANK2, IPO8, RSPH3, ACOT13, MACO1,
CPNE3, CCT2, EIF3A, TGIF2, PPIL4, ANKRD31, POMT1, USP37, OSGEP, DGCR2, PRRT1, NRL, DEXI, NAGPA, AMIGO1, PSMA6, PEX11B, PFN4, BCDIN3D, BLM, CNPPD1, CHRND, RPS10, DNAAF10, KIF16B,
STAT5B, CISD1, ESYT1, POLR1F, RAD21L1, ZNF629, ITM2B, FAM120B, TRIM25, INTS3, ACOT8, STOML1, ZMYND11, MANBA, DCLRE1A, KIN, RAD21, UQCC2, BLTP2, ZNF117, NGEF, ALG11, RPS24, CMSS1, E2F3,
LDLRAP1, PLEKHH3, EGLN2, CDR2, SIVA1, ZNF782, KDM1B, ZNF669, CCDC126, MICB, TTLL6, CKB, PCBP2, VMA21, KLF3, RPL7L1, CHAF1B, SELENOF, PPP4R3B, MBTPS1, MRPL36, HAUS2, NUP155, ARRB2, AKAP8L,
ADH5, MEIG1, MELTF, HIGD1A, SLC7A7, RNF10, MIOS, TMEM101, PHF23, GPN1, RDM1, PRDM4, NDUFV2, MELK, ZNF596, RPF2, LAMTOR2, RSPH6A, CREBRF, ARID3B, GPX1, TMUB2, TRAK2, MTRF1, SLC52A2,
RPS19BP1, PRRG2, UEVLD, GSR, MC5R, DCAF12, ZBTB9, EFCAB7, RPN1, TRIM24, NCOA3, PPP1R10, ANKRD36B, CNEP1R1, NPAT, ACIN1, RBM17, LONP1, PPP1R3G, SPEG, PER3, TCIM, PRRT1B, EPB41L2, TMEM150A,
TLL2, TMEM63A, BRI3BP, ITCH, SREK1, POLR2D, CNPY3, AADAT, GCDH, DENND6A, ANKS3, WDR74, TMF1, SREBF1, FDPS, CFAP99, DEDD, DDX49, ZNF20, RFFL, CPSF7, XPO1, ATM, ZBTB4, FITM1,
D2HGDH, IER2, TFG, COIL, TRIM47, ZRANB3, ECPAS, QTRT1, UIMC1, SELENOO, PSMD1, CUL7, SNRPB, TXNL4A, CTSB, TIGD1, ODAD4, HNRNPAB, DOLK, WBP2, ZNF92, PHF12, SLC33A1, AIMP2, EIF4EBP3,
WDR5B, SLC35F3, RHOB, DNLZ, TRAF7, DDX56, SSC5D, MEF2D, GNMT, RNASE4, ZKSCAN8, LGR4, SMYD5, USP39, REL, SELENOK, DERPC, SLC22A23, EIF3H, MTF2, ZNF554, SEMA4C, KDM4B, TRPC1, NPW,
COG1, CPEB4, RNF113A, PHLDA1, DPH3, PPP1R9B, RIF1, MMACHC, GATD1, RBPMS, UBE2H, RNF103, NRN1L, METTL8, RPS3, ACOX2, TMBIM6, SEC61B, PPA2, SYPL1, SNF8, RABL2B, PMPCA, ACTB, PANK3,
NXT1, LIAT1, HIRIP3, CEP128, CCT4, EPRS1, POM121L2, DMWD, SEC61A2, BLOC1S5-TXNDC5, MAPKAPK5, NSFL1C, GPATCH2, CEP104, SURF6, GTF2H1, CPT1A, SIDT2, FOXS1, CTSD, CYB5R1, RAB3IP, COG8, IL4I1, PIBF1,
GRHPR, SOCS3, RAPGEF1, MCM6, ZNF106, TTC14, MNS1, LOC102723971, EBPL, TMEM51, EPS15, POLE4, NDUFB3, LDAH, URM1, NOL8, GART, POLR2J3, TMEM263, TAF13, ZNF414, PACRGL, DHDDS, GPR160, PTPRJ,
LRRC41, CENATAC, AKIRIN1, ZNF766, CBX1, NUDT18, TIA1, GPRIN1, WDR38, PIP5K1A, SUCLG2, EVA1B, NDUFB6, TMEM120A, RAB32, CTC1, DLX3, IDI1, ZNF776, SIRT2, TXNL4B, UFD1, CENPF, HSPE1-MOB4, OR51D1,
AARSD1, CDIPT, PALS1, THUMPD2, LARS1, NUS1, C21orf58, YAF2, NME2, G6PC1, UBE3A, BSN, PIGO, TRIM32, RAB28, SLC44A1, CEP55, CPE, H6PD, TMEM167A, PSME3IP1, RUFY2, SERPINI1, CERK, ORC2,
CCDC85B, TSLIG1, TGM2, UTP4, FOXA3, MARS1, LRG1, FOLR3, MAD2L1BP, SCARA5, NOP10, PPIA, PWWP2A, PARN, ANKRD11, PLEKHA3, DHRS13, MMS22L, RTCB, STT3B, MARVELD2, RAD54B, CCND3, EXOSC4, RABL2A,
NTAN1, GDF5, CCDC125, SAXO2, TRAF2, DDX6, ZNF529, PRPF3, TMEM161B, TNIP2, UBR5, RHNO1, CALM1, MAEA, OSBPL6, RPEL1, SLC39A13, HBQ1, MRPL1, CDCA8, H2AC4, G3BP1, LENG8, TTF2, FGFR3,
ZFAND2A, GOLGA8B, FGF18, MYO1D, LSM11, CHST12, DHCR24, TBC1D10C, CCDC87, UNC45A, CPQ, SHC1, ID1, CNOT11, CNOT6, GMNN, MRPL18, TMEM254, MPC2, FARS2, ISYNA1, WDR24, CAPN5, PLEKHA1, CASP2,
SARS2, SMIM1, KCNAB2, MIB2, SMG6, ABITRAM, SLC4A7, CCNG2, SEPTIN11, TRPC4AP, FNDC5, SACM1L, FUCA2, BCAP29, GIGYF1, KDM5C, PAF1, CYRIB, CACFD1, UBE2F-SCLY, PPIL2, WWOX, C18orf21, MRTO4, LIN28B,
NUP43, TGFBR3, RAB34, EIF2B3, JUN, SUMF1, GLT8D1, PRELID3A, ZNF48, KLHL27, FABP3, BCL6B, PKMYT1, DLGAP5, E2F4, CTSV, UPK2, RAD52, PRKCI, ELOVL5, CFAP184, H2BC15, MZT1, PCBD2, IQCE,
PNMA1, USH1G, TMED10, HSPBAP1, CTSA, NDUFA8, ZNF250, PIAS3, ZFP69B, TYW5, LCORL, UNC79, MSANTD4, PDZD11, KRAS, MEIS1, SMYD4, ZBTB41, SLC12A6, UFSP1, SCAF8, NACC1, SERTAD2, CALCOCO2, PSMB4,
UBE2B, CDK2, COA8, PTBP1, KIAA0513, TBC1D12, UNC5B, PPM1J, DPY19L3, ANTKMT, MCM8, ZC2HC1C, SNX27, TSLIG3C, SLC25A1, PSMC6, ZNF211, UTP25, NT5C2, PLSCR1, CC2D1B, ZNF572, ELF3, SMPD4, BCL2L11,
BSDC1, VPS4A, ZFYVE27, TBC1D25, GOSR1, TUBA4A, CWC15, CDK6, MRPL58, MYO18A, MKRN1, FKBP10, PRPF40A, PAK1IP1, YPEL2, RAB8B, MIS18A, TGFBR2, ZNF121, DEF8, CDK18, TYRO3, COTL1, YBX2, NKTR,
RRP15, OSCP1, TMEM208, SH3D19, KRABD2, CXCR6, ACP6, PRTG, LEPROTL1, HDHD2, CLK1, AP3M2, GNPDA1, DHRS1, RTN2, JSRP1, KBTBD2, CTDSP2, KMT5C, TFAP4, HNRNPR, SLC35A5, SAMM50, RAB21, AASDH,
PSMA1, ADK, TBCK, AMFR, ACTR8, MRPS31, CS, FABP1, SRP54, BCL6, CTNNA1, MBOAT7, EPHB3, AP4S1, CTTN, DCAF8, FBXL13, MAP1LC3B, LRTOMT, WHR1, TMEM161A, EP400, YWHAH, NME4, CHM,
RAD9B, ABCA3, APOB, NOM1, CAAP1, PHLDA2, FADS2, NFIL3, ATP5MJ, MRPS15, C17orf113, ZNF473, SF3B3, PMS1, LRP6, ENKUR, MCM3, FOSL2, RPL41, TMEM131, ZNF266, TTC9C, ICAM5, TNFRSF21, TBK1,
XXYLT1, PPP1R11, SLC35E2B, MICALL2, PHOSPHO2, FZD7, MYT1, INTS11, ZNF721, PANX1, TIMM17A, GGPS1, MNT, NDUFA13, CORO7, C4orf33, TUBGCP3, SPRY2, ZDHHC6, FBXO28, ZDHHC8, DCAF5, ODC1, AFF4, SEPTIN2,
LSM7, DYNLL1, DDX21, TOGARAM2, VPS29, PIP5KL1, DTWD1, HDAC5, ABHD3, TAS2R14, RPL30, MIGA2, PPP1R16A, PPIB, ACTR3C, GPS1, AAR2, DMAP1, DUSP1, TMEM184C, IGFL4, DUSP14, TRIB1, FAM89B, ZNF329,
SNX11, MAP2K7, UBR3, MANF, AP5M1, LIPT1, H2AC6, HAGH, HOMEZ, FTSJ1, RPL37A, ALKBH4, SHARPIN, DCPS, PCBP1, EIF1B, SEC24A, UBE3D, DCP2, ZPR1, RGL2, PREB, ZKSCAN4, ILF2, USP32,
IL5, WDR87, ERCC6L2, DDX31, ZNF846, NSUN2, ZNRF2, DNAJC3, ZEB1, CRIP2, NEURL1B, LPCAT4, RDX, SVOP, LUC7L, TOP1, ENKD1, COA7, ZNF267, MAP3K9, DNAJC11, TTC4, SDAD1, EDEM3, ARB2A,
OPRL1, CRADD, C3orf38, TMEM65, DRC2, PGAM5, PSMA2, WNT2B, RAD51D, ORC5, PDIA5, IL5RA, ATP5ME, PDE6D, GAL3ST2, ADNP, VSIG10L, ATR, TTC32, PPP6R1, RNFT2, BABAM2, KCTD16, FAIM, SKIC2,
C19orf38, LEO1, PRIM2, MRPL12, DCAF11, HAAO, VPS37D, CIT, DBI, PIGM, ICE2, CCDC6, N4BP1, DPP3, FMC1, PINX1, MIEN1, UBL4A, GNG4, GAREM1, EPCAM, AVL9, PLSCR3, FDX2, BCAP31,
DEF6, FBXO8, TBC1D31, PHYH, RPL11, ATP5PD, PRELID1, BCL2L1, APOC2, RNF121, BAIAP2, DDX59, NUDT6, ZNF570, CHCT1, RPS25, ZNF324, ZNF616, TBL1X, ASB7, AP5S1, KREMEN2, B3GNT2, FST, PSMD8,
EYA3, TEX14, RIDA, MECP2, METTL15, GXYLT1, WIPF3, KIAA2013, BCCIP, IPMK, CROT, SFXN1, IGLV1-47, SLC27A2, FKBP1B, IPO13, SNRK, WDR76, CLEC16A, P2RX5, EPHA6, FNDC3A, HDGF, AP1AR, PFKM,
AXDND1, CAPZB, ZNF805, FRYL, APTX, THAP7, PRKDC, DDB2, TSPYL6, ZNF706, CLASP1, LYRM2, PNPT1, RNF187, F2R, DCK, DNASE1, IFRD2, ZNF17, LAMA5, HAUS6, EIF4E2, ITPRIP, PLAA, ERRFI1,
IREB2, SCNN1G, ESPN, HJURP, NCOA4, ZNF101, TRA2B, PHTF2, ABHD13, RPL13, PHGDH, METTL2A, SCFD2, MTHFSD, SCNM1, PRRC2C, LIMA1, BRCA1, PDLIM7, THAP9, ADAMTS4, CORO2A, FBXO11, FAM241B, HSPD1,
SERPINA6, TMEM98, DHTKD1, ELP3, DNAJA1, CBLL1, UBALD1, MSANTD2, BARD1, TRAP1, OSTF1, GHDC, CREM, SUPT5H, CLSPN, HACL1, DCXR, DNAJB11, PHF6, EEF2KMT, YME1L1, KYAT1, NEK8, HEXIM2, MYL12A,
FAM174C, ANKS1A, ZNF440, SYNRG, C2CD4A, MICAL3, RANBP6, TUBB8, ABCB9, ARHGEF17, HSPE1, RPA3, KDM5B, NRSN2, CHST11, STX18, MAFB, ARHGEF12, RIOK2, GLI1, SNX3, RETSAT, RPL39, RPAP3, TBC1D2B,
DCTN4, RPA2, RAB11FIP5, PDXK, FAM120AOS, HS6ST1, PARL, QRSL1, BTBD2, DNAJB1, FOXRED2, ATP5MF, GAL, ELL2, HOXD12, MTMR2, PXN, RRP1B, HARS1, RPUSD1, IGF2BP3, OSCAR, LIG3, DEPDC1, CFAP69,
UTRN, CCDC86, UXT, TPP1, LRRC59, L3MBTL2, TTYH2, HMGXB3, ACAA1, CCNB2, USP7, NADK2, SF1, CPD, ENDOD1, MAD2L1, RGS9, ZBTB11, GEMIN2, CDT1, JPT2, ATF1, DHPS, ZNF205, E2F1,
TWSG1, OSBPL11, CMTR1, EHMT2, NTAQ1, C9, TBC1D9, PCSK7, UBA1, HMMR, MBD5, RAD51, FAM227A, COQ5, TSNARE1, UCK1, SLC26A11, DUS4L, NELFA, EXOSC7, SMARCD2, MRFAP1L1, AP1M1, EIF3J, LZTS3,
CARS2, NUFIP1, ABHD17A, ABCA1, GTF2H2C, TRIM56, ERP44, VSNL1, CCPG1, HESX1, C2orf76, FBXL17, GLG1, PTPN18, ZCRB1, NOS1AP, BCLAF1, CARMIL3, NSG2, YIPF4, ZNF341, CHURC1-FNTB, MICOS10-NBL1, TMEM200A, ZNF580,
PIMREG, ZNF781, RBM25, SUPV3L1, RRP12, CES3, TTC17, THOP1, MAOA, TNNI2, LTBP1, CCDC117, ARFRP1, SCAND1, PMM1, SCRN2, FEN1, PIGB, ALG8, KDM6B, SEC22A, BTBD9, MTFR2, NRXN2, FANCA,
AHSA1, MSL1, TMT1B, RAB11FIP3, PFDN1, FXR2, ATXN7L1, C1QBP, CUL5, RAB17, CFAP299, SCGN, GATM, SDSL, CRIM1, CHST10, TMEM238, SEM1, UNC13D, PTGR2, KIF2A, BRD10, TTC27, SHOC2, BCR,
WDR33, SIPA1L3, SCAP, SLC30A6, CRELD1, MAFG, GPHRB, TLE1, UBE2G2, EIF2B5, PSMC1, PFAS, TDP2, ZNF425, YRDC, MYH10, MAGI1, AKAP8, ID2, FBXO22, TTC1, SLC25A17, SLC25A28, NR4A3, ZNF7,
PTK2, POM121C, CDK5, FOS, HNRNPU, TMEM102, GALNT11, KLHDC10, ZNF219, GDAP2, KAT8, ASB6, IL17RD, BLOC1S4, TPI1, FKRP, RBM42, FAM174A, TRAPPC11, SYCP2L, GTF2F2, COMMD10, ZNF507, FGFR4, ZNF260,
GLUD1, KMT2A, CD8A, PPP4C, METTL9, BMP2K, MRPS9, DHX36, POLR2A, BLTP3B, MT2A, PBLD, HLCS, GTSF1, NCR3LG1, SHPK, WDCP, TXNRD1, NUP93, CSE1L, DNA2, GMPR, TCTA, CFAP221, HIPK1,
OCRL, GBA2, TWNK, MTIF2, NFS1, OGDH, UNG, IST1, ZNF528, NPPB, PNKD, CDC23, CCDC170, SLC38A1, ARFIP1, ZNF621, RAP2A, SMARCAD1, CSNK2A1, MED23, COPS7A, RSL1D1, PIGA, RBM7, TYMS,
VPS35, ITGA3, TINF2, HNRNPUL1, SIPA1, TMEM234, ZC3H10, SPRED1, AGBL3, RBM4B, ZFTRAF1, CIPC, PPP5D1P, ZKSCAN3, RNF208, RPL3, NPHP1, TRIM4, ALG10, ANKRD13C, KLHDC3, CCNH, RAB40B, CCNC, APMAP,
OSGIN1, TRADD, PLPPR3, GOLGA1, B4GAT1, KLRG1, TRPM4, ABRAXAS2, MBD3, ZWILCH, TRIM28, SETMAR, ZBTB43, ZNF226, SCFD1, AMACR, MAPDA, LRRC71, CSNK1G2, GTF3C2, POLR1B, VPS51, TMEM91, NEK2, TNKS,
LBX2, ZCWPW2, LMBRD1, BORCS7-ASMT, AZGP1, MED31, PEX1, USP6NL, ZC3H3, VPS36, C18orf32, INAFM1, SMU1, PANK1, DDX19A, ZNF526, NABP2, ASF1B, ZNF77, RNF5, ZNF165, COMMD7, CCDC30, ARPC4-TTLL3, BOD1L1,
LRRC1, KCNA7, ZNF589, SLC39A3, TRIM67, TOMM70, TMEM170A, ELOVL2, LRP2BP, TMEM134, PET117, RNF38, VWA7, WDR27, G3BP2, ADGRE3, GSK3B, PIERCE2, ELN, PPP3CB, EIF4B, MARCHF7, COMMD1, TMEM223, SNTB2,
MAN1A2, COQ9, TPRA1, AQR, MED19, DNTTIP1, H2AC21, DYNC1H1, ZNF549, EMP3, DERL1, COX6B1, CREB5, INO80B, MX2, YIF1B, KIZ, PEDS1-UBE2V1, PPARA, MYO5B, HSDL2, ZBTB38, MBIP, CNN2, STX8,
KANTR, SACK1D, NT5C, DPH7, CDC25B, CDCA3, MTCL1, RHOG, FBXO15, NFU1, ANGPTL6, SLC39A7, KIFC3, RPL36AL, SLC25A16, GMPPA, CCDC148, GABARAP, PDCD10, CARD19, COQ7, USP42, PABPC4, TTC19, ULK3,
TMEM67, ZNF26, CEP76, RDH14, GOT2, FUNDC2, SMC4, NEU1, B4GALT5, IDH3G, MXD1, XPO4, MAN1A1, HEMK2, DEPDC4, LSM4, AHCY, ARMC5, DYNLT4, FOXRED1, DCAF13, JAK1, DDB1, PKP4, NEMP2,
GNAT1, VPS8, R3HCC1, TERF1, PDRG1, HTD2, SLC50A1, PCK1, ZBTB20, TM2D2, WDFY1, NCDN, LSM14B, KIFC2, MPG, CHURC1, PEAK1, FNTB, MIS18BP1, PLEKHM2, LRATD2, GINS1, CCDC124, RAI1, ACVR2B,
PSMB3, ANKRD10, UBE2G1, ELP1, NUDT5, KPTN, PREP, HOXA6, SPG11, TTC33, SPOP, HNRNPK, DCDC2, LARP1B, VCPKMT, IFT88, IL6ST, INO80D, GLRX2, DCAF1, LIN7C, TCHP, ZBTB42, PAQR8, GLS,
OTUD7B, ANKFY1, LAMTOR1, TRAF6, DONSON, AGO2, TMEM9, PITPNB, SEMA3B, YOD1, TMED9, PRKAR1A, ZBTB18, PPARD, URGCP, BTF3, AMPD3, ZNF514, MPHOSPH6, BDP1, PHF3, PSMB5, SNX19, CDC42EP4, DAP3,
MCFD2, TRIM8, DPH6, TAFA2, DDX28, DUSP12, TRIM71, USE1, MOGS, MARCHF5, SCD, RPS11, ZNF224, TGIF1, GNPNAT1, SYAP1, TAF1A, PMAIP1, OXSR1, KIF13A, WDR31, CIRBP, EGLN1, ZNF432, SGK1,
CYB561, MSH5, ZFP90, RECQL4, RCC1L, SCO1, TSEN54, NARS2, NSMF, OTUD3, SMIM5, KCNC3, RNPS1, GNL3, PEX10, CNOT1, DUSP10, TBXAS1, SRM, ARK2N, RNF8, ARID5A, IRGQ, ASNSD1, ORMDL1,
AGL, SMC1A, ELF4, TOM1L2, MMP15, CENPS-CORT, DDIAS, LNX2, LSM5, ZNF557, N4BP2L2, AKR7A2, AFG1L, TUBE1, ATXN1L, KIAA0753, ACP2, DNAJC13, NHEJ1, SRSF9, C1D, LAMTOR3, FDFT1, BAG2, AIG1,
CCT5, XRN1, PELI2, NIF3L1, COMTD1, SGCE, CYP46A1, PSMC3IP, ZNF530, NECAB2, MBLAC1, ALG1, TIGD4, BAIAP2L1, HELZ, LAD1, RBP5, TSR3, PCNA, HS2ST1, TIMM17B, BIRC6, ANXA4, ATRIP, MTCP1,
KIF20B, HEATR5B, CFAP119, TIMM22, MIMS1, PAK4, ACAD11, SMARCA2, WHAMM, EFTUD2, EXO5, ING5, SKI, ARL6IP6, F11R, ACBD4, SREBF2, TELO2, SIKE1, ZFP69, ARIH1, EOLA2, TAMM41, CENPP, DNAJC10,
POLDIP2, METTL14, AHDC1, LIMS1, CYC1, METRN, DMXL1, EPG5, MRPL9, SLC25A38, MARK3, NGDN, HDAC6, TCEA2, TRAPPC4, UBQLN1, HOXC5, NFAT5, SP140L, ATF7-NPFF, SETD5, NAPA, HASPIN, MFF, LYRM4,
ADAMTS14, GSTCD, RPS6KC1, NFYC, PLOD2, CENPBD1P, IRF2, ZNF790, ZNF646, NIPA2, WEE1, CDCA5, SRCIN1, IGHMBP2, XPA, CFAP298, TLK2, FERRY3, MLX, EZH2, FANCI, DDX39B, SND1, TKFC, TRIR,
SRF, PEDS1, SPIDR, RAD54L, TTBK2, ZFP91, CHMP5, CYB561D1, RPN2, SERTAD1, KNOP1, GPR17, ZMIZ1, CCT8, API5, FAM162A, KRCC1, DZANK1, NRTN, TBC1D2, HSD17B6, CWF19L2, PANK2, FIGN, ERBB2,
RCL1, AKR1B1, RAB35, RPUSD4, ELAVL3, SEPTIN7, DNAAF9, CHAMP1, ARIH2, C1QC, MIER3, CD19, TBC1D9B, ATG16L1, HK2, FYB2, MFSD1, SNX5, CFAP126, GLA, ZC3H6, HECTD2, ANAPC5, DNAJB13, NUDT19,
AP1S1, ASAH2B, SERPIND1, PHPT1, SRA1, POLR2K, ATP5F1A, ORAI1, GFOD2, MTCH1, PPP1CB, REXO1, ANKRD17, TAPT1, IGF2BP2, CCDC88C, RBM8A, PRMT1, ATP13A1, NECAP1, ZNF274, ZNF709, NRIP1, SLC6A6, DHRS2,
FOXA1, QTRT2, TXN2, TMEM165, TMOD3, SPAG5, ORMDL3, R3HDM1, KDELR1, TBC1D13, ZCCHC8, SNX9, PDXP, GK5, LMO4, CDKN1C, CCDC32, POLI, SMAD7, TIMM23, ESD, MYH7, KYAT3, FBXL8, BRD3OS,
HDGFL2, HERPUD1, IQCC, RPGRIP1L, FAM110A, CCDC88A, KATNA1, CDNF, DDX55, CLPX, CREBZF, JTB, RXRB, EGLN3, TALDO1, ZNF569, MIER2, ATP5PO, DPP7, MRPS21, SPATA33, MED26, IGFBP1, KDELR2, LSM6,
PDLIM5, MTNAP1, GPATCH11, PAAF1, NHLRC1, ITPA, ZNF445, FHIP1A, MMADHC, POLD3, ARMH1, ESPL1, CLASRP, ZNF627, VAMP3, EXOC5, CHRAC1, ZNF615, RDH11, MZT2B, CCDC106, WWP2, ITGAE, GEN1, NDUFA2,
CA11, KIF20A, TMEM209, STXBP4, ZNF385A, RTCA, HADHB, MLEC, CEP43, EFCAB14, CDC6, SMARCA4, PGAP2, MFAP3L, ZNF787, HNRNPA1, H2BC4, TMX2, CERS5, MYC, RASIP1, TRIM33, WDR36, ZNF350, PNRC1,
FAT1, PPCDC, TMX4, KIAA0825, HCCS, RNF11, USB1, MDN1, RNASEH2C, RPL32, CEP120, TPRG1L, POLR1A, SBNO1, TJP2, CABLES2, ZNF772, MDH1, ZNF438, ICA1L, HJV, TRAPPC6B, STK35, ZNF3, RNF130,
GLDC, LAMP1, POLL, EMX1, NMRK1, MAP2K2, TMED8, PDHB, SNRPE, SNRPF, GDE1, POLR1H, TRIP13, CDKN2AIP, CATSPERG, ZNF44, CFAP68, DAPK2, PIP4K2C, BRMS1L, IPO7, EZR, MCMBP, DOCK7, ECD

Transcription factor: SIN3B (SIN3 transcription regulator family member B)
